# pyridoxal 5'-phosphate biosynthetic process

Organism: Rattus norvegicus
Source: Gene Ontology annotations
Aspect: biological process
Evidence codes: IBA biological aspect of ancestor; IDA direct assay; IEA electronic annotation; ISO sequence orthology

The chemical reactions and pathways resulting in the formation of pyridoxal phosphate, pyridoxal phosphorylated at the hydroxymethyl group of C-5, the active form of vitamin B6.

Genes annotated directly (3):
- Pnpo (pyridoxamine 5'-phosphate oxidase): involved in, IBA; IEA; ISO
- Pdxk (pyridoxal kinase): involved in, IDA PMID:2988502
- Pdxkl1 (pyridoxal kinase like 1): involved in, IDA PMID:2988502

Identifier: GO:0042823
Synonyms: active vitamin B6 biosynthesis; active vitamin B6 biosynthetic process; pyridoxal phosphate anabolism; pyridoxal phosphate biosynthesis; pyridoxal phosphate formation; pyridoxal phosphate synthesis
Parent terms: is a vitamin B6 biosynthetic process; is a pyridoxal 5'-phosphate metabolic process; is a aldehyde biosynthetic process; is a organophosphate biosynthetic process
Child terms with annotated genes: pyridoxal 5'-phosphate salvage (2)
